GO0004091 carboxylesterase activity
Homo sapiens, miEAA, miRWalk GO mature

microRNAs (32):
- hsa-let-7f-5p
- hsa-miR-106b-5p
- hsa-miR-122-5p
- hsa-miR-1229-3p
- hsa-miR-124-3p
- hsa-miR-125b-2-3p
- hsa-miR-148b-3p
- hsa-miR-149-5p
- hsa-miR-155-5p
- hsa-miR-16-5p
- hsa-miR-17-5p
- hsa-miR-181a-5p
- hsa-miR-186-5p
- hsa-miR-18a-3p
- hsa-miR-192-5p
- hsa-miR-193b-3p
- hsa-miR-197-3p
- hsa-miR-215-5p
- hsa-miR-221-3p
- hsa-miR-26b-5p
- hsa-miR-30a-5p
- hsa-miR-30c-5p
- hsa-miR-324-3p
- hsa-miR-324-5p
- hsa-miR-335-5p
- hsa-miR-361-5p
- hsa-miR-378a-3p
- hsa-miR-421
- hsa-miR-484
- hsa-miR-7-5p
- hsa-miR-744-5p
- hsa-miR-92a-3p
